# lyn

Organism: Homo sapiens
Source: Harmonizome dataset Phosphosite Textmining Biological Term Annotations
Set type: biological term
Association: protein-biological term associations by occurrence of biological term in abstracts of publications describing phosphosite on protein
Measurement: association by text-mining

LYN proto-oncogene, Src family tyrosine kinase. This gene encodes a tyrosine protein kinase, which maybe involved in the regulation of mast cell degranulation, and erythroid differentiation. Alternatively spliced transcript variants encoding different isoforms have been found for this gene. [provided by RefSeq, Jul 2011] (NCBI Entrez Gene Database, 4067)

Genes (83):
BTK, MPL, PRKCD, MAPK8, STAT3, RMDN3, FCGR2A, FCGR2C, PAG1, DAPP1, SYK, IKBKG, ZAP70, PDE4A, MAPK1, LYN, NMT1, ABL1, NFE2L2, CSNK2A1, MET, EVL, DOK2, LAT, CD22,
CDKN1B, LAT2, TRPV4, MAPK14, SH3BP2, SLC4A1, MAPK3, PAK2, THEMIS2, GCSAM, AKT1, BCR, PLCG1, APP, LY96, CASP8, CSF2RB, LIME1, EIF4EBP1, TRIM28, CBL, PTPN6, PECAM1, YES1, SRC,
SNCA, PDIA3, LCK, RPS6KB1, HCLS1, CD19, MCM7, RPS6, PEAK1, PPP1R8, GSK3B, GAB2, FCGR2B, MS4A2, TLR4, VAV3, STAT5A, AQP5, FYN, IKBKB, CSNK2A2, EPOR, RAF1, PLCG2, STAT1,
NDFIP2, EGFR, MAP4K1, RGS16, NFKBIA, LPXN, PAK1, SLAMF1
